# positive regulation of cardiac muscle myoblast proliferation

Organism: Macaca mulatta
Source: Gene Ontology annotations
Aspect: biological process
Evidence codes: IEA electronic annotation

Any process that activates or increases the frequency, rate or extent of cardiac muscle myoblast proliferation.

Genes annotated directly (3):
- ATF2 (activating transcription factor 2): involved in, IEA
- GATA6 (GATA binding protein 6): involved in, IEA
- MEIS2 (Meis homeobox 2): involved in, IEA

Identifier: GO:0110024
Parent terms: is a regulation of cardiac muscle myoblast proliferation; is a positive regulation of myoblast proliferation
Regulates: positively regulates cardiac muscle myoblast proliferation
